Murexia habbema: curated Gene Ontology annotations
Source: UniProt-GOA
Evidence codes: ISS sequence or structural similarity

mitochondrial inner membrane (cellular component, GO:0005743)
- MT-CYB (Cytochrome b): located in, ISS
